# cellular response to diamide

Organism: Rattus norvegicus
Source: Gene Ontology annotations
Aspect: biological process
Evidence codes: ISO sequence orthology; ISS sequence or structural similarity

Any process that results in a change in state or activity of a cell (in terms of movement, secretion, enzyme production, gene expression, etc.) as a result of a diamide (N,N,N',N'-tetramethyldiazene-1,2-dicarboxamide) stimulus.

Genes annotated directly (2):
- Daxx (death-domain associated protein): involved in, ISS; ISO
- Hsf1 (heat shock transcription factor 1): involved in, ISO

Identifier: GO:0072738
Synonyms: cellular response to N,N,N',N'-tetramethyldiazene-1,2-dicarboxamide
Parent terms: is a response to diamide; is a cellular response to nitrogen compound
